Pseudomonas sp. A2C: curated Gene Ontology annotations
Source: UniProt-GOA
Evidence codes: EXP inferred from experiment

periplasmic space (cellular component, GO:0042597)
- B2Z3V8 (L-azetidine-2-carboxylate hydrolase): located in, EXP PMID:18487339
